# aclidinium

Organism: Homo sapiens
Source: Probes & Drugs

Targets (12):
- ADRA1A (adrenoceptor alpha 1A): biochemical pActivity 5.29
- ADRA2A (adrenoceptor alpha 2A): biochemical pActivity 5.64
- ADRA2C (adrenoceptor alpha 2C): biochemical pActivity 5.6
- CHRM1 (cholinergic receptor muscarinic 1): antagonist; biochemical pActivity 10.15; cellular pActivity 9.93
- CHRM2 (cholinergic receptor muscarinic 2): antagonist; biochemical pActivity 10.1; cellular pActivity 9.77
- CHRM3 (cholinergic receptor muscarinic 3): antagonist; biochemical pActivity 10.15; cellular pActivity 9.51; drug target
- CHRM4 (cholinergic receptor muscarinic 4): antagonist; biochemical pActivity 10.0; cellular pActivity 9.7
- CHRM5 (cholinergic receptor muscarinic 5): antagonist; biochemical pActivity 9.9; cellular pActivity 9.8
- HRH1 (histamine receptor H1): biochemical pActivity 5.35
- KCNH2 (potassium voltage-gated channel subfamily H member 2): biochemical pActivity 6.37
- OPRK1 (opioid receptor kappa 1): biochemical pActivity 4.86
- TACR1 (tachykinin receptor 1): biochemical pActivity 6.3
